mitochondrial tRNA 5'-end processing
Saccharomyces cerevisiae S288C, Gene Ontology annotations

The process in which the 5' end of a pre-tRNA molecule is converted to that of a mature tRNA in the mitochondrion.

Identifier: GO:0097745
Parent terms: is a mitochondrial RNA 5'-end processing; is a mitochondrial tRNA processing; is a tRNA 5'-end processing
Aspect: biological process
Evidence codes: IEA electronic annotation; IMP mutant phenotype

Genes annotated directly (5):
- GEP5 (Gep5p): involved in, IMP PMID:30759361; IEA
- RRG1 (Rrg1p): involved in, IMP PMID:30759361
- RRG8 (Rrg8p): involved in, IMP PMID:30759361; IEA
- PET130 (Pet130p): involved in, IMP PMID:30759361
- RPM2 (ribonuclease P): involved in, IMP PMID:30759361
